Organism: Gallus gallus
Source: Gene Ontology annotations
Aspect: cellular component
Evidence codes: IBA biological aspect of ancestor; IEA electronic annotation

Genes annotated directly (3):
- ATM (ATM serine/threonine kinase): is active in, IEA
- RPH3A (rabphilin 3A): is active in, IBA
- A0A8V0ZNI0: is active in, IEA

GO term: extrinsic component of synaptic vesicle membrane
The component of the synaptic vesicle membrane consisting of gene products and protein complexes that are loosely bound to one of its surfaces, but not integrated into the hydrophobic region.
Identifier: GO:0098850
Parent terms: is a extrinsic component of organelle membrane; part of synaptic vesicle membrane
